Set: Asymmetry of the posterior cranium
Species: Homo sapiens
Database: Enrichr library DisGeNET
Set type: genes associated with a disease
Resource: https://www.disgenet.org

Genes (24):
MED13L ARID1B FKTN MED12 PIGV NRAS ZIC1 ERF UNC80 MBTPS2 KRAS TCF12 FGFR2 HERC2 DPYS KAT6A TWIST1 PPP2R1A FGFR3 ZBTB20 DYNC1H1 EFNB1 MYMK HRAS
